Organism: Homo sapiens
Source: miEAA, NPInter mature

microRNAs (25):
hsa-miR-135a-5p hsa-miR-135b-3p hsa-miR-137-3p hsa-miR-145-3p hsa-miR-196a-3p hsa-miR-196b-3p hsa-miR-199a-5p hsa-miR-199b-5p hsa-miR-218-1-3p hsa-miR-219a-2-3p hsa-miR-28-3p hsa-miR-329-3p hsa-miR-362-3p hsa-miR-409-5p hsa-miR-490-3p hsa-miR-506-3p hsa-miR-515-3p hsa-miR-5195-3p hsa-miR-520a-5p hsa-miR-630 hsa-miR-641 hsa-miR-652-3p hsa-miR-665 hsa-miR-708-3p hsa-miR-760

microRNA set: SSR1
